Organism: Streptococcus pyogenes
Source: iModulonDB, dataset modulome
Method: independent component analysis of an RNA expression compendium
Expression variance explained: 3.25%

Member genes:
- acpP1 (SP5448_00205): acyl carrier protein [Function unknown]
- XK27_01125 (SP5448_00745): transposase [Replication, recombination and repair]
- SP5448_00995: hypothetical protein [Function unknown]
- rpmH (SP5448_01205): 50S ribosomal protein L34 [Translation, ribosomal structure and biogenesis]
- rpmB (SP5448_01525): 50S ribosomal protein L28 [Translation, ribosomal structure and biogenesis]
- rpsN_2 (SP5448_01605): 30S ribosomal protein S14 [Translation, ribosomal structure and biogenesis]
- yaaK (SP5448_01650): hypothetical protein [Function unknown]
- SP5448_01710: membrane protein [Function unknown]
- rpsR (SP5448_01780): 30S ribosomal protein S18 [Translation, ribosomal structure and biogenesis]
- SP5448_01865: transposase [Replication, recombination and repair]
- copZ (SP5448_02530): carbonate dehydratase [Energy production and conversion]
- ykuJ (SP5448_03380): hypothetical protein [Function unknown]
- SP5448_03520: hypothetical protein [Function unknown]
- SP5448_04170: UDP-N-acetylglucosamine 1-carboxyvinyltransferase [Function unknown]
- SP5448_04395: hypothetical protein [Function unknown]
- ylqC (SP5448_06305): RNA-binding protein [Replication, recombination and repair]
- rplT (SP5448_06445): 50S ribosomal protein L20 [Translation, ribosomal structure and biogenesis]
- SP5448_06990: hypothetical protein [Function unknown]
- XK27_12190 (SP5448_07090): seryl-tRNA synthetase [Function unknown]
- rpsO (SP5448_08480): 30S ribosomal protein S15 [Translation, ribosomal structure and biogenesis]
- SP5448_08785: hypothetical protein [Function unknown]
- cspD (SP5448_08935): cold-shock protein [Transcription]
- rpmG (SP5448_09190): 50S ribosomal protein L33 [Translation, ribosomal structure and biogenesis]

iModulon: Unc_11 iModulon
Category: Uncharacterized
